# WAY-625498

Organism: Homo sapiens
Source: Probes & Drugs

Targets (6):
- LMNA (lamin A/C): biochemical pActivity 4.45
- GAA (alpha glucosidase): biochemical pActivity 4.35
- PKM (pyruvate kinase M1/2): biochemical pActivity 4.55
- KDM4E (lysine demethylase 4E): biochemical pActivity 4.6
- ALDH1A1 (aldehyde dehydrogenase 1 family member A1): biochemical pActivity 4.8
- RORC (RAR related orphan receptor C): biochemical pActivity 4.5
